Relations of Homo sapiens CT47A5 in curated interaction databases, through Pathway Commons

CT47A5 interacts with CSAG2 (IntAct) [PMID 32761762]; CSAG3 (IntAct) [PMID 32761762].